HOXA5 (homeobox A5)
Homo sapiens, ChEA3 tissue library, all tissues

Content: genes co-expressed with the factor in samples of this tissue

Co-expressed genes (300):
FOXC1 HOXA6 ZNF703 HOXB5 HOXA9 ZNF503 HOXA3 HOXA4 HOXC4 SLC60A2P1 HOXA10 HOXB3 HOXB6 RNF122 IRS4 RP11-24B13.2 HTATSF1P1 NOG RP5-928E24.4 HOXD13 RP11-484L7.1 HOXA11 CTD-2062F14.2 RP11-628J14.1 HMGN1P14
RP11-93O17.2 SPATA4 FOXD2 IBA57 CDKN2A RP6-24A23.6 GBP1P1 FEM1A RP11-154D6.2 ZNF688 HOXB8 BPNT1 LPIN3 KLHL15 HOXD11 RP11-358L22.2 SLC5A7 NTNG1 MMAB MNX1 CDT1 H1-10 HMX1 COMMD4 HOXB9
RNF40 CSNK1E RBM22P2 NABP1 PPARG CFAP251 TTC17 SULT1A1 SRGAP1 CTD-2299E8.1 HOXA7 NUBPL AC009336.19 HS3ST1 GANC RP11-179A10.2 PRPH TIMM50 PCNX2 EI24 ATP8B4 PITX1 FBXL17 RAC3 SAMD11
DMWD RPS2 LYPD4 BCOR CAT RP13-93L13.2 LIN52 ZNG1C TRIM41 PPM1N DNASE1 IRF2BP1 DNAJB5P1 GJD2 LIPH RNASE2 FGF8 DIPK1B PTGR3 KRTAP12-2 ZNF768 VDAC1P8 COG8 MACROH2A1 RPS3AP46
HES4 CCNI2 ZNF414 BTBD7P1 MAZ ZNF333 VRK3 KRTAP12-3 GPR35 EEF1A1P31 FADS3 RP11-354K4.1 SLC25A48 PCDHB1 HNRNPA1P40 MEMO1 MTHFD2P1 PDZD7 NKX2-4 TBX1 SLC2A4 FAM30B YY1 ZNF598 RPS15
HOXC6 FOXD1 NEK8 ARHGEF10 MARCKSL1P2 SPATA17 GEMIN4 GDPGP1 EMX2 SPINK2 SHOX HOXB2 LRRC37A AC010731.6 CEP43 HOXD3 SLC25A45 MLST8 RREB1 TTL PLD5 HOXD10 RP11-292B8.2 GCM1 ISL2
SF3A2 UBE2M SETD1A HOXB4 ATF6 MIX23 RAB12 RP11-324H7.1 HOXD4 TCOF1 MOGAT3 ARHGDIA HNRNPL RPS4X DCUN1D3 LOC102724594 ZNF629 RPSAP48 PPARA PRRG3 CTD-2521M24.4 OSBPL6 PDGFA FAM30C MYO15A
GOLGA8N OXT RNASEH2B JMJD8 RP11-329N22.2 AC006509.7 UBTFL9 TIGD5 PLAG1 BAP1 AC000367.1 SYT12 CHERP BRD2 KLLN INPP5E USF1 NAA10 SCYL3 FBRSL1 MRPL12 BMI1 RPL32P3 CTB-50L17.10 ENTREP3
CSNK1D SPEN LRRC75A H2AX ERG BAHCC1 EYA1 RPS6KA6 HDHD3 AC091493.1 RBM42 ARHGEF26 YDJC SUZ12P1 E4F1 CC2D1A NPR3 SLC25A10 ZNF493 RCE1 RP11-503N18.5 RP11-420K14.2 LRRC69 ARID3A ADAMTS1
KIF7 RP11-113I24.1 ZNF557 GTF2IP13 KXD1 FES RPS28P7 HOXA13 CACNA1A FBXL19 EEF2 MYCT1 PM20D2 STPG1 PAN3 GMFB LINC02693 RSKR FAM124A AK2 CD34 KRTAP10-7 CCDC42 RPL10A MCRIP2
NRIP1 CHST5 C1QBP RP5-994D16.11 MTA2 ZNHIT1 GTPBP3 ZNF446 TFAP4 NUDT6 STUB1 PRSS57 RNPS1 ZNF205 MEPCE SRSF4 OR6L2P PKMYT1 GFOD1 DEAF1 PRDM6 SLFN11 NKX2-5 NRARP MPG
ZNF777 ANKRD30BL IFFO1 CYTL1 IRF2BPL APRT FZR1 MYO3B ZNF324 RRN3P3 PMPCAP1 SDC3 MEIS1 TXN2 MZT2B KCNJ3 CPEB1 CNR2 STK31 TXNRD3 UBE2S ACP4 ZNF580 NEUROD2 TAOK2
